receptor tyrosine kinase binding
Gallus gallus, Gene Ontology annotations

Binding to a receptor that possesses protein tyrosine kinase activity.

Identifier: GO:0030971
Parent terms: is a signaling receptor binding; is a protein tyrosine kinase binding
Child terms with annotated genes: transmembrane receptor protein tyrosine kinase adaptor activity (13)
Aspect: molecular function
Evidence codes: IBA biological aspect of ancestor; IEA electronic annotation

Genes annotated directly (2):
- A0A8V0XIK0: enables, IEA; IBA
- ALKAL2 (ALK and LTK ligand 2): enables, IEA; IBA

Genes annotated directly: enables, IBA; IEA (5):
- ANGPT2 (angiopoietin 2)
- ANGPT4 (angiopoietin 4)
- CPNE3 (copine 3)
- SHC1 (SHC adaptor protein 1)
- SHC4 (SHC adaptor protein 4)

Genes annotated directly: enables, IEA (24):
- GAS6 (growth arrest specific 6)
- PTPN2 (protein tyrosine phosphatase non-receptor type 2)
- PITPNM2 (phosphatidylinositol transfer protein membrane associated 2)
- ARHGEF16 (Rho guanine nucleotide exchange factor 16)
- STAP1 (signal transducing adaptor family member 1)
- MYOC (myocilin)
- GDNF (glial cell derived neurotrophic factor)
- NRTN (neurturin)
- PITPNM1 (phosphatidylinositol transfer protein membrane associated 1)
- GRB14 (growth factor receptor bound protein 14)
- PIK3R2 (phosphoinositide-3-kinase regulatory subunit 2)
- PCNA (proliferating cell nuclear antigen)
- DGKQ (diacylglycerol kinase theta)
- RACK1 (receptor for activated C kinase 1)
- ARTN (artemin)
- PTPN14 (protein tyrosine phosphatase non-receptor type 14)
- HYAL2 (hyaluronidase 2)
- RNF41 (ring finger protein 41)
- PTPN1 (protein tyrosine phosphatase non-receptor type 1)
- ERBB2 (erb-b2 receptor tyrosine kinase 2)
- ZPR1 (ZPR1 zinc finger)
- LRP4 (LDL receptor related protein 4)
- PITPNM3 (PITPNM family member 3)
- DOCK4 (dedicator of cytokinesis 4)

Genes annotated directly: enables, IBA (9):
NCK1 SHC3 CBLB CRK A0A8V0YM76 SHC2 CBL PTPN11 MST1

Further genes annotated to more specific terms (11):
DOK2 LOC107051846 FRS3 GAB2 TRADD SH2B1 FRS2 IRS4 GRB2 SH2B3 A0A8V0YJ50
